Organism: Danio rerio
Source: Gene Ontology annotations
Aspect: biological process
Evidence codes: ISS sequence or structural similarity

Genes annotated directly (2):
- rpap2 (RNA polymerase II associated protein 2): involved in, ISS
- atf4a (activating transcription factor 4a): involved in, ISS

GO term: PERK-mediated unfolded protein response
The series of molecular signals mediated by the endoplasmic reticulum membrane stress sensor PERK (PKR-like ER kinase). Begins with activation of PERK in response to endoplasmic reticulum (ER) stress and ends with regulation of a downstream cellular process, e.g. transcription. The main substrate of PERK is the translation initiation factor eIF2alpha. Serine-phosphorylation of eIF2alpha by PERK inactivates eIF2alpha and inhibits general protein translation. In addition, eIF2alpha phosphorylation preferentially increases the translation of selective mRNAs such as ATF4 (activating transcription factor 4), which up regulates a subset of UPR genes required to restore folding capacity.
Identifier: GO:0036499
Synonyms: endoplasmic reticulum unfolded protein response; PERK signaling; PERK branch of UPR; PKR-like ER kinase signal transduction; UPR signaling by PERK stress sensor
Parent terms: is a ER-nucleus signaling pathway; is a endoplasmic reticulum unfolded protein response; is a integrated stress response signaling
